Organism: Homo sapiens
Source: Enrichr library Rummagene kinases
Set type: gene sets mined from supplementary tables of open-access papers
Resource: https://rummagene.com/

Genes (33):
AKT2, AKT3, ARHGEF11, ARHGEF15, ARHGEF7, ARPC5, BMP2, CXCL12, ERBB2, GNAL, GNB5, ITGA4, ITGA7, ITGA9, ITGAM, ITGB8, KRAS, MRAS, MYL6B, NRP2, PAK4, PIK3C2B, PXN, ROCK2, SDCBP,
SEMA4A, SEMA4F, SEMA5A, SRGAP3, TUBA1A, TUBB6, VEGFA, VEGFC

Gene set: PMC4640865-pone.0142693.s006.docx-0-PIK3CD PIK3CD
Study: PMC4640865
